Organism: Homo sapiens
Source: Harmonizome dataset GeneRIF Biological Term Annotations
Set type: biological term
Association: gene-biological term associations from literature-supported statements describing functions of genes
Measurement: association by literature curation

Genes (15):
ADM, BST2, ELAC2, MMP26, BRAF, NET1, PTGS2, THBS1, FMR1, STAR, SHBG, LMNA, MECP2, AGXT, ITGB4

Set: irregular
